# utilization of carbon source: absent (pyruvate)

Organism: Saccharomyces cerevisiae S288C
Source: Saccharomyces Genome Database phenotype annotations

Genes whose perturbation gives this phenotype (3):
- JEN1 (monocarboxylate/H+ symporter): null, classical genetics PMID:11536335
- NDI1 (NADH-ubiquinone reductase (H(+)-translocating) NDI1): null, classical genetics, minimal medium, mutant grows weakly in rich medium with pyruvate as carbon source PMID:1900238
- FUM1 (fumarase FUM1): null, classical genetics PMID:1587456

Parent terms: is a utilization of carbon source: absent
